Organism: Homo sapiens
Source: Enrichr library Metabolomics Workbench Metabolites 2022
Set type: enzymes and proteins linked to a metabolite
Resource: https://www.metabolomicsworkbench.org/

Genes (20):
- CHPT1 (choline phosphotransferase 1)
- JMJD7-PLA2G4B (JMJD7-PLA2G4B readthrough)
- LPCAT1 (lysophosphatidylcholine acyltransferase 1)
- LPCAT2 (lysophosphatidylcholine acyltransferase 2)
- PLA2G10 (phospholipase A2 group X)
- PLA2G1B (phospholipase A2 group IB)
- PLA2G2A (phospholipase A2 group IIA)
- PLA2G2D (phospholipase A2 group IID)
- PLA2G2E (phospholipase A2 group IIE)
- PLA2G2F (phospholipase A2 group IIF)
- PLA2G3 (phospholipase A2 group III)
- PLA2G4A (phospholipase A2 group IVA)
- PLA2G4B (phospholipase A2 group IVB)
- PLA2G4C (phospholipase A2 group IVC)
- PLA2G4D (phospholipase A2 group IVD)
- PLA2G4E (phospholipase A2 group IVE)
- PLA2G4F (phospholipase A2 group IVF)
- PLA2G5 (phospholipase A2 group V)
- PLA2G6 (phospholipase A2 group VI)
- PLB1 (phospholipase B1)

Gene set: 1-Radyl-2-acyl-sn-glycero-3-phosphocholine
